Organism: Caenorhabditis elegans
Source: Alliance of Genome Resources disease annotations
Evidence codes: IEA electronic annotation

Associated genes (1):
- gei-3 (HMG box domain-containing protein): implicated via orthology, IEA based on CIC (Hsa)

Disease: autosomal dominant intellectual developmental disorder 45
An autosomal dominant intellectual developmental disorder that has material basis in heterozygous mutation in the CIC gene on chromosome 19q13.
Identifier: DOID:0080236
Synonyms: autosomal dominant mental retardation 45; CIC-RELATED CONDITION; INTELLECTUAL DISABILITY, AUTOSOMAL DOMINANT 45; MRD45
Parent terms: is a autosomal dominant intellectual developmental disorder
